Organism: Homo sapiens
Source: Harmonizome dataset DisGeNET Gene-Disease Associations
Set type: disease
Association: gene-disease associations curated from genetic association studies
Measurement: genetic association by data aggregation from genome-wide association and other genetic association studies

Genes (35):
- CRP (C-reactive protein)
- MAN2A1 (mannosidase alpha class 2A member 1)
- ABCB1 (ATP binding cassette subfamily B member 1)
- ASS1 (argininosuccinate synthase 1)
- FAS (Fas cell surface death receptor)
- IL12B (interleukin 12B)
- FCGR3B (Fc gamma receptor IIIb)
- TRIM21 (tripartite motif containing 21)
- PSIP1 (PC4 and SRSF1 interacting protein 1)
- TNF (tumor necrosis factor)
- TGFB1 (transforming growth factor beta 1)
- NR3C1 (nuclear receptor subfamily 3 group C member 1)
- IFNG (interferon gamma)
- IL12RB1 (interleukin 12 receptor subunit beta 1)
- IL23A (interleukin 23 subunit alpha)
- CD69 (CD69 molecule)
- CXCL13 (C-X-C motif chemokine ligand 13)
- LGALS3BP (galectin 3 binding protein)
- G3BP1 (G3BP stress granule assembly factor 1)
- IL1B (interleukin 1 beta)
- VGLL3 (vestigial like family member 3)
- TNFSF13B (TNF superfamily member 13b)
- GRN (granulin precursor)
- TNFSF13 (TNF superfamily member 13)
- DNASE2 (deoxyribonuclease 2, lysosomal)
- AIRE (autoimmune regulator)
- BTK (Bruton tyrosine kinase)
- BCL2 (BCL2 apoptosis regulator)
- FCGR3A (Fc gamma receptor IIIa)
- ITCH (itchy E3 ubiquitin protein ligase)
- FCGR2B (Fc gamma receptor IIb)
- ILF3 (interleukin enhancer binding factor 3)
- ILF2 (interleukin enhancer binding factor 2)
- FOXP3 (forkhead box P3)
- HLA-DRB1 (major histocompatibility complex, class II, DR beta 1)

Gene list: Autoimmune Disease (Systemic) Nos
Link: https://www.disgenet.org/browser/0/1/0/C2895206
